ML130
Homo sapiens, Probes & Drugs

Targets (5):
- CXCL8 (C-X-C motif chemokine ligand 8): cellular pActivity 6.22
- GAA (alpha glucosidase): biochemical pActivity 5.45
- NOD1 (nucleotide binding oligomerization domain containing 1): inhibitor; biochemical pActivity 6.25; cellular pActivity 6.11
- NOD2 (nucleotide binding oligomerization domain containing 2): inhibitor; biochemical pActivity 4.7; cellular pActivity 4.26
- RORC (RAR related orphan receptor C): biochemical pActivity 4.5
